Organism: Macaca mulatta
Source: Gene Ontology annotations
Aspect: molecular function
Evidence codes: IBA biological aspect of ancestor; IEA electronic annotation

Genes annotated directly (1):
- KCNMA1: enables, IBA; IEA

Shown not to apply (1):
- KCNU1: enables, IBA

GO term: large conductance calcium-activated potassium channel activity
Enables the transmembrane transfer of potassium by a channel with a unit conductance of 100 to 220 picoSiemens that opens in response to stimulus by concerted actions of internal calcium ions and membrane potential. Large conductance calcium-activated potassium channels are less sensitive to calcium than are small or intermediate conductance calcium-activated potassium channels. Transport by a channel involves catalysis of facilitated diffusion of a solute (by an energy-independent process) involving passage through a transmembrane aqueous pore or channel, without evidence for a carrier-mediated mechanism.
Identifier: GO:0060072
Synonyms: BK calcium-activated potassium channel activity; BK KCa channel activity; large conductance KCa channel activity
Parent terms: is a calcium-activated potassium channel activity
